microRNA set: apoptotic DNA fragmentation (GO:0006309)
Species: Mus musculus
Database: miEAA, GO Annotations indirect mature

microRNAs (47):
mmu-miR-449c-5p, mmu-miR-181a-5p, mmu-miR-3082-5p, mmu-miR-465c-3p, mmu-miR-3102-5p, mmu-miR-546, mmu-miR-10a-5p, mmu-miR-1946b, mmu-miR-34a-5p, mmu-miR-10b-5p, mmu-miR-665-3p, mmu-miR-449a-5p, mmu-miR-532-5p, mmu-miR-511-5p, mmu-miR-34c-5p, mmu-miR-139-5p, mmu-miR-329-3p, mmu-miR-465a-3p, mmu-miR-5135, mmu-miR-759, mmu-miR-675-5p, mmu-miR-672-5p, mmu-miR-804, mmu-miR-466k, mmu-miR-466l-5p,
mmu-miR-124-5p, mmu-miR-133b-3p, mmu-miR-136-5p, mmu-miR-466i-5p, mmu-miR-466f, mmu-miR-1946a, mmu-miR-466d-5p, mmu-miR-34b-5p, mmu-miR-690, mmu-miR-298-5p, mmu-miR-1199-5p, mmu-miR-709, mmu-miR-449b, mmu-miR-465b-3p, mmu-miR-5126, mmu-miR-541-5p, mmu-miR-466q, mmu-miR-339-5p, mmu-miR-362-3p, mmu-miR-706, mmu-miR-1195, mmu-miR-3089-5p
